# coenzyme A catabolic process (GO:0015938)

Organism: Mus musculus
Source: miEAA, GO Annotations indirect mature

microRNAs (4):
mmu-miR-124-3p mmu-miR-26a-5p mmu-miR-297a-5p mmu-miR-425-5p
